Cartilage-hair hypoplasia
Homo sapiens, DisGeNET, all sources

UMLS: C0220748
Class: Disease or Syndrome; Congenital Abnormality

Score 0.3 or more (1):
RMRP

Score below 0.1, mostly text-mined (48):
- ABCC1 (ATP binding cassette subfamily C member 1 (ABCC1 blood group))
- MARCKSL1 (MARCKS like 1)
- WLS (Wnt ligand secretion mediator)
- FGFR1 (fibroblast growth factor receptor 1)
- ANOS1 (anosmin 1)
- CHD7 (chromodomain helicase DNA binding protein 7)
- AMH (anti-Mullerian hormone)
- GNRHR (gonadotropin releasing hormone receptor)
- EBP (EBP cholestenol delta-isomerase)
- CAT (catalase)
- CGA (glycoprotein hormones, alpha polypeptide)
- CGB3 (chorionic gonadotropin subunit beta 3)
- CYP3A4 (cytochrome P450 family 3 subfamily A member 4)
- DUSP6 (dual specificity phosphatase 6)
- FGF8 (fibroblast growth factor 8)
- FN1 (fibronectin 1)
- GH1 (growth hormone 1)
- GNRH1 (gonadotropin releasing hormone 1)
- HTC2 (hypertrichosis 2 (generalized, congenital))
- IL11 (interleukin 11)
- CXCL10 (C-X-C motif chemokine ligand 10)
- LHCGR (luteinizing hormone/choriogonadotropin receptor)
- SMAD2 (SMAD family member 2)
- NR3C2 (nuclear receptor subfamily 3 group C member 2)
- NME1 (NME/NM23 nucleoside diphosphate kinase 1)
- SOX4 (SRY-box transcription factor 4)
- TAC3 (tachykinin precursor 3)
- TACR3 (tachykinin receptor 3)
- FGF17 (fibroblast growth factor 17)
- HS6ST1 (heparan sulfate 6-O-sulfotransferase 1)
- NTN1 (netrin 1)
- POP7 (POP7 ribonuclease P/MRP subunit)
- SPRY2 (sprouty RTK signaling antagonist 2)
- POP1 (POP1 ribonuclease P/MRP subunit)
- CORO1A (coronin 1A)
- FLRT3 (fibronectin leucine rich transmembrane protein 3)
- FGF21 (fibroblast growth factor 21)
- POP5 (POP5 ribonuclease P/MRP subunit)
- IL17RD (interleukin 17 receptor D)
- RPP25 (ribonuclease P/MRP subunit p25)
- WDR11 (WD repeat domain 11)
- PROK2 (prokineticin 2)
- SPRY4 (sprouty RTK signaling antagonist 4)
- RSAD2 (radical S-adenosyl methionine domain containing 2)
- CGB5 (chorionic gonadotropin subunit beta 5)
- CGB8 (chorionic gonadotropin subunit beta 8)
- KLB (klotho beta)
- IGSF10 (immunoglobulin superfamily member 10)
